PFOCR Pathways 2023
Organism: Homo sapiens
Source: Enrichr
Each entry lists genes read from a pathway figure of a published paper.

## PMC4815038 F8
Genes: ELF2, DDIT4, BCL2, MCL1, ATF4

## PMC4815360 F3
Genes: EDNRA, EDNRB, FURIN, ECE1, ECE2

## PMC4816186 F6
Genes: NOTCH3, NOTCH1, ERO1A, MYC, BAX, ADAM10, NFKB2

## PMC4816188 F1
Genes: RPS15, POT1A, ATM, TP53, BIRC3, ATR, POT1, MDM2

## PMC4816192 F1
Genes: LYN, BCR, SYK, BLNK, PLCG2, MTOR, ROR1, IGF1R

## PMC4817727 F4
Genes: RGS5, RGS18, CASR, RGS2, RGS10, PTH1R, NFATC1, RGS12

## PMC4817799 F4
Genes: EGF, SHH, APC, PTEN, PGC, GC, ASCL1

## PMC4818578 F1
Genes: HMOX1, NRF1, IGF1, FOXO3, IGF1R, PIN1, MDM2

## PMC4818970 F3
Genes: RHEB, MYC, TP53, PTEN, TSC2, TSC1, MDM2

## PMC4819695 F1
Genes: MAX, SRSF1, NUCLEOLIN, BUD31, MYC, POLL, SF3B1, FBL

## PMC4820338 F1
Genes: IRS1, RHEB, PTEN, TSC2, TSC1, MTOR

## PMC4820873 F6
Genes: IRS1, PIK3CA, IRS2, IGF1, MTOR, IGF1R

## PMC6970510 F2
Genes: DDB2, RBBP5, PAQR3, SCAP, TWIST1, BTRC, ATG14

## PMC4821805 F1
Genes: FECH, HMBS, UROD, UROS, CPOX, PPOX

## PMC4821889 F8
Genes: LATS2, LATS1, TAFAZZIN, SIAH2, CCN2, CCN1

## PMC3278889 F4
Genes: MYD88, MAL, TRAF6, IRF3, TAB2, TAB1, TLR4

## PMC4822253 S1
Genes: BMPR2, SMAD5, ID1, ID3, SMAD1, XIAP, TGFBR1

## PMC4822806 F3
Genes: PTEN, TSC2, NEB, TSC1, MTOR

## PMC5260980 F4
Genes: SRC, STAT3, EIF2AK2, E2F1, MTOR, DEDD, RUNX2

## PMC4823096 F7
Genes: SOX4, SP2, PADI4, CIT, DNMT1

## PMC4823950 F1
Genes: CASP9, XIAP, CASP3, FADD, NGF, BID, MCL1

## PMC4284624 F1
Genes: LATS1, JUN, ATM, ITCH, GLI1

## PMC3786590 F1
Genes: DHH, FGF9, FST, SRY, RSPO1, SOX9, SF1

## PMC4824625 F3
Genes: ENDOV, MAVS, IRF3, SUV39H1, ADAR

## PMC5021578 F2
Genes: LEF1, AR, GSK3B, APC, CDH1, CDC42

## PMC6953032 F3
Genes: ATF2, ATF3, OMA1, SPRR1A, KIF6

## PMC4826168 F2
Genes: ZEB1, EGR1, SRC, GSK3B, TRADD, MTOR, DAB2IP

## PMC4826209 F6
Genes: SSB, WWOX, ATM, ITCH, ATR

## PMC7774932 F8
Genes: FABP3, FABP4, PPARA, NR1H3, PPARG, PPARD

## PMC4826689 F1
Genes: GSK3B, APC, LRP6, AXIN1, LRP5, DKK1

## PMC4826959 F1
Genes: SET, SUZ12, EED, ME3, EZH2

## PMC4827621 F9
Genes: IL1B, KCND2, KCNIP2, KCNAB1, GATA4, MYH6

## PMC4828651 F4
Genes: GRK2, SHH, HHIP, SUFU, ARRB2

## PMC3187864 F6
Genes: KIF3A, VPS35, RILP, NGF, VPS29

## PMC4830430 F4
Genes: CDK9, MEPCE, ATM, LARP7, PPM1G

## PMC4830852 F1
Genes: SFRP2, DACH1, SOX17, PPP2R2B, DKK1, SFRP1

## PMC4831116 F1
Genes: NPR1, MYB, MYC, ERF, RGL2

## PMC3874794 F2
Genes: PIGT, PIGQ, PIGS, PIGV, PIGU, PIGB, PIGM, GPI

## PMC4831273 F9
Genes: LCK, NR1I3, CD4, CA1, CD28, CREM, PLCG1, LAT

## PMC4831356 F1
Genes: SMAD3, SMAD2, SMAD4, OGT, SMAD7, TGFBR2

